Organism: Homo sapiens
Source: KEA3, GTEx.coexp library
Content: genes co-expressed with the kinase across GTEx samples

Co-expressed genes (300):
MAGI1-IT1, DMKN, TINCR, RDH13, NOD2, TBC1D22A, NAT10, HECA, IPMK, POU2F3, NDEL1, WDR26, TDG, KLK5, CASP14, KLRF2, GJB3, ATXN3, NKPD1, TREX2, MASTL, BICD2, COL17A1, SERPINB7, IDE,
TENT2, BRWD3, SMG1P3, KRT1, RDH12, SERTAD2, NPAT, LINC01679, ZNF460, RNF113A, SNORD21, RORA, TRIM29, KDM7A, TEC, SACK1B, ABCA12, KDM3A, SLCO4A1-AS1, SH3BP2, CYP4F22, EIF4A3, VTI1A, ZNF217, RNF39,
PNPLA1, FGF11, ECD, RTCB, RIPK2, TLCD3A, SLC10A6, ZUP1, LINC00640, ZNF292, NIPAL4, PKP1, SDR9C7, KLF3, RNMT, LTB4R, SBSN, MAP3K1, RAB38, SACK1G, RAD18, ABT1, SIK1, SCAF4, GATA3,
RFC2, SNHG31, RPLP1, TESK2, PRICKLE3, MIR210, RCC2, HCP5, ZNF57, CLEC2B, KDM2B, GNAI3, CDCA4, ZNF750, MIR4432HG, KTN1-AS1, CASZ1, PTBP3, GM2A, DEGS1, MRE11, WEE1, KRT77, LAMB4, IPPK,
TP63, TCAF2, REL, KLK7, SERPINB5, KDM5A, MAPK1IP1L, VAV3, RNF111, TNFRSF19, PERP, STARD5, PLEKHF2, ZNF256, GJB4, THEM5, DNMBP, FBL, SLC35F2, IRF6, CDHR1, MATN1-AS1, LGALSL, TNFAIP8, RLF,
LNPEP, SERPINB8, LDHA, ADGRF2P, ETS2, CARD14, MIDEAS, KRT14, EGLN3, WDFY2, LYPD6B, CDK12, MALT1, ZNF395, ETV7, APRG1, CTNNBIP1, CD99P1, SDR42E1, TNS4, CKS1B, SNORA27, RNF227, ACER1, TNFRSF18,
LY6G6C, SLC16A1-AS1, AMMECR1, POF1B, ZNF654, DDB2, IL20RB, CNOT2, CENPP, ADGRF4, PLA2G4F, ATAD2B, LTB4R2, KRTDAP, PATL1, HILPDA, ZNF800, METRNL, IFFO2, DSC1, MIR210HG, ZBTB21, TNFAIP3, SNORA21, FRRS1,
LIPM, SLC60A2, TAP1, ITPRIP, NR1D1, TRAF3IP2, PIGA, SNRPA1, CLDN1, LDAF1, ARF6, PCYT1A, BPIFC, ALOXE3, LIPK, DLX5, JUP, GCSAM, RALBP1, PRKD2, UNC93A, TUT7, TMEM167B, ANKRD35, IGFL2,
PMAIP1, TET2, SERPINA12, EXPH5, BTAF1, ATP6V1C2, DSG1, MED6, NXPH4, BACH1, MPZL3, IRX4, PLA2G4E, KCNK7, BTG1, MGME1, BNIPL, ATP7A, EFNA3, ACVR1B, TP53, FAM110A, MIPEP, WFDC5, DR1,
HLA-DQB2, SLC12A9-AS1, BARD1, KLC3, DLX3, TMPPE, OTULIN, NECTIN4, LGALS8, CD44, PPP1R14C, EXOSC7, AADACL2, DSP, KLF4, LGALS7, EDDM13, ELF1, ETV3, PA2G4, KRT10, TET3, TRIM35, REEP4, STK24,
CDK2, C3orf52, SINHCAF, CTDSPL2, TUFT1, FANCE, FOXN1, WNT16, ALOX12B, OXSR1, LONRF1, PSAPL1, DUSP11, ABCB7, PGK1, LINC01550, SAPCD1, BCL2L10, SNRPB, TGM5, CCL27, TFAP2A, SACK1C, CLEC2A, PLA2G4E-AS1,
PPP1R13L, KRT23, DSC3, RPS6KB2, ZW10, LINC01805, HS3ST6, RORA-AS1, RRM1, DLEU1, KRT80, FLG, AEBP2, EEF2K, EFNA4, HDAC3, TBC1D22B, NFKB1, ZNF277, LRP4-AS1, TMEM154, SNORA59A, DGUOK-AS1, IGFL3, TMEM45A

Kinase: PDK1 (pyruvate dehydrogenase kinase 1)
